Disease: retinitis pigmentosa 48
Species: Homo sapiens
Database: Alliance of Genome Resources disease annotations
Description: A retinitis pigmentosa that has material basis in mutation in the GUCA1B gene on chromosome 6p21.1.
Identifier: DOID:0110382
Synonyms: RP48
Parent terms: is a retinitis pigmentosa
Evidence codes: IAGP association of genotype and phenotype

Associated genes (1):
- GUCA1B (guanylate cyclase activator 1B): implicated, IAGP
